GO term: nitric-oxide synthase binding
Species: Homo sapiens
Database: Gene Ontology annotations
Description: Binding to nitric-oxide synthase.
Identifier: GO:0050998
Synonyms: NOS binding
Parent terms: is a enzyme binding
Aspect: molecular function
Evidence codes: IBA biological aspect of ancestor; IEA electronic annotation; IPI physical interaction; ISS sequence or structural similarity

Genes annotated directly (7):
- ACTB (actin beta): enables, IPI with NOS3 PMID:17502619
- ATP2B4 (ATPase plasma membrane Ca2+ transporting 4): enables, IPI with UniProtKB:P29476 PMID:11591728; IPI with UniProtKB:P29476 (has input NOS1) PMID:23549614
- CAV1 (caveolin 1): enables, IPI with NOS3 PMID:12852865; IEA
- DMD (dystrophin): enables, IEA; ISS PMID:7545544
- NOS1AP (nitric oxide synthase 1 adaptor protein): enables, IBA; IEA; ISS PMID:18337493
- SCN5A (sodium voltage-gated channel alpha subunit 5): enables, IPI with UniProtKB:P29476 PMID:18591664
- SNTA1 (syntrophin alpha 1): enables, IPI with UniProtKB:P29476 PMID:18591664

Genes annotated directly: enables, IEA (4):
- CAV3 (caveolin 3)
- SLC6A4 (solute carrier family 6 member 4)
- CD74 (CD74 molecule)
- CALM3 (calmodulin 3)
